Organism: Rattus norvegicus
Source: Rat Genome Database Pathway Ontology annotations
Evidence codes: ISS sequence or structural similarity

Genes annotated directly (1):
- Sstr5 (somatostatin receptor 5): ISS PMID:12192619

Pathway: bipolar disorder pathway
As categorized by the DSM-IV, bipolar disorder is a form of mood disorder characterized by a variation of mood between a phase of manic or hypomanic elation, hyperactivity and hyper imagination, and a depressive phase of inhibition, slowness to conceive ideas and move, and anxiety or sadness. Together these form what is commonly known as manic depression. Manic depression, with its two principal sub-types, bipolar disorder and major depression, was first clinically described near the end of the 19th century by psychiatrist Emil Kraepelin, who published his account of the disease in his Textbook of Psychiatry. DSM-IV is the Diagnostic and Statistical Manual of Mental Disorders, published by the American Psychiatric Association, is the handbook used most often in diagnosing mental disorders in the United States and other countries.
Identifier: PW:0000242
Parent terms: is a neuropsychiatric disease pathway
